Organism: Xenopus tropicalis
Source: Gene Ontology annotations
Aspect: molecular function
Evidence codes: IBA biological aspect of ancestor

Genes annotated directly (1):
- naa80 (N(alpha)-acetyltransferase 80, NatH catalytic subunit): enables, IBA

GO term: acetyl-CoA binding
Binding to acetyl-CoA, an acyl-CoA having acetyl as its S-acetyl component.
Identifier: GO:1905502
Synonyms: acetyl-coenzyme A binding
Parent terms: is a acyl-CoA binding
